negative regulation of cell death
Homo sapiens, miEAA, miRPathDB GO Biological process mature

microRNAs (107):
hsa-miR-27b-3p, hsa-miR-451a, hsa-miR-106a-5p, hsa-miR-98-5p, hsa-miR-144-3p, hsa-miR-214-3p, hsa-miR-221-3p, hsa-miR-135a-5p, hsa-miR-503-3p, hsa-miR-1-5p, hsa-miR-141-3p, hsa-miR-182-5p, hsa-let-7c-5p, hsa-miR-425-3p, hsa-miR-33b-5p, hsa-miR-185-5p, hsa-miR-218-5p, hsa-miR-133b, hsa-miR-487b-3p, hsa-miR-148a-3p, hsa-miR-204-5p, hsa-miR-145-5p, hsa-miR-199a-3p, hsa-miR-29b-3p, hsa-miR-744-5p,
hsa-miR-92b-3p, hsa-miR-3659, hsa-miR-124-3p, hsa-miR-196b-5p, hsa-miR-27a-3p, hsa-miR-203a-3p, hsa-miR-139-5p, hsa-miR-200a-3p, hsa-let-7a-5p, hsa-miR-708-5p, hsa-miR-34a-5p, hsa-miR-376c-3p, hsa-miR-200c-3p, hsa-miR-126-3p, hsa-miR-138-5p, hsa-miR-184, hsa-miR-16-5p, hsa-miR-143-3p, hsa-miR-17-5p, hsa-miR-181c-5p, hsa-miR-92a-1-5p, hsa-miR-149-5p, hsa-miR-183-5p, hsa-miR-152-3p, hsa-miR-125a-5p,
hsa-miR-133a-5p, hsa-miR-1469, hsa-miR-101-3p, hsa-miR-543, hsa-miR-424-5p, hsa-miR-491-5p, hsa-miR-518c-3p, hsa-miR-494-3p, hsa-miR-33a-5p, hsa-miR-200b-3p, hsa-miR-625-3p, hsa-miR-23a-3p, hsa-miR-140-5p, hsa-miR-1-3p, hsa-miR-181a-5p, hsa-miR-6740-5p, hsa-miR-146a-5p, hsa-miR-429, hsa-miR-31-5p, hsa-miR-153-3p, hsa-miR-206, hsa-miR-191-5p, hsa-miR-202-3p, hsa-miR-29a-3p, hsa-miR-195-5p,
hsa-miR-497-5p, hsa-miR-15b-5p, hsa-miR-15a-5p, hsa-miR-3605-5p, hsa-miR-224-5p, hsa-miR-96-5p, hsa-miR-9-5p, hsa-miR-181b-5p, hsa-miR-127-3p, hsa-miR-133a-3p, hsa-miR-205-5p, hsa-miR-22-3p, hsa-miR-29c-3p, hsa-miR-223-3p, hsa-miR-199a-5p, hsa-miR-155-5p, hsa-miR-21-5p, hsa-miR-34a-3p, hsa-miR-125b-5p, hsa-miR-26a-5p, hsa-miR-23b-3p, hsa-miR-128-3p, hsa-let-7c-3p, hsa-miR-495-3p, hsa-miR-410-3p,
hsa-miR-30a-3p, hsa-miR-1181, hsa-miR-5003-5p, hsa-miR-6800-5p, hsa-miR-212-3p, hsa-miR-200a-5p, hsa-miR-3175
